Organism: Salmonella enterica Typhimurium LT2
Source: iModulonDB, dataset core
Method: independent component analysis of an RNA expression compendium
Expression variance explained: 1.04%

Member genes:
- aceF (STM0153): pyruvate dehydrogenase [Energy production and conversion]
- cyoE (STM0439): protohaeme IX farnesyltransferase (haeme O biosynthesis) [Post-translational modification, protein turnover,and chaperones]
- cyoD (STM0440): cytochrome o ubiquinol oxidase subunit IV [Energy production and conversion]
- cyoC (STM0441): cytochrome o ubiquinol oxidase subunit III [Energy production and conversion]
- sucB (STM0737): 2-oxoglutarate dehydrogenase (dihydrolipoyltranssuccinase E2 component) [Energy production and conversion]
- sucC (STM0738): succinyl-CoA synthetase, beta subunit [Nucleotide transport and metabolism]
- sucD (STM0739): succinyl-CoA synthetase, alpha subunit [Energy production and conversion]
- nuoN (STM2316): NADH dehydrogenase I chain N [Energy production and conversion]
- nuoM (STM2317): NADH dehydrogenase I chain M [Energy production and conversion]
- nuoL (STM2318): NADH dehydrogenase I chain L [Energy production and conversion]
- nuoJ (STM2320): NADH dehydrogenase I chain J [Energy production and conversion]
- nuoI (STM2321): NADH dehydrogenase I chain I [Energy production and conversion]
- nuoH (STM2322): NADH dehydrogenase I chain H [Energy production and conversion]
- nuoG (STM2323): NADH dehydrogenase I chain G [Energy production and conversion]
- nuoF (STM2324): NADH dehydrogenase I chain F [Energy production and conversion]
- nuoE (STM2325): NADH dehydrogenase I chain E [Energy production and conversion]
- nuoC (STM2326): NADH dehydrogenase I chain C,D [Energy production and conversion]
- fdoI (STM4035): formate dehydrogenase, cytochrome B556 (FDO) subunit [Energy production and conversion]
- fdoH (STM4036): formate dehydrogenase-O, Fe-S subunit [Energy production and conversion]

iModulon: arcA-3 iModulon
Regulator: arcA
Category: Uncharacterized
Overlap with the known regulon: precision 5%, recall 100%
